congenital disorder of glycosylation type IIe
Drosophila melanogaster, Alliance of Genome Resources disease annotations

A congenital disorder of glycosylation type II that has material basis in a mutation of the COG7 gene on chromosome 16p12.2.

Identifier: DOID:0070257
Synonyms: carbohydrate deficient glycoprotein syndrome type IIe; CDG2E; CDG IIE; CDGIIE; CDG syndrome type IIe; COG7-CDG
Parent terms: is a congenital disorder of glycosylation type II; is a autosomal recessive disease
Evidence codes: IEA electronic annotation

Associated genes (1):
- Cog7 (Component of oligomeric golgi complex 7): implicated, CEA (Cog7<z-4495>|Cog7<z-5797>) PMID:28883096; CEA (Df(3R)BSC861|Cog7<z-4495>) PMID:28883096 | implicated via orthology, IEA based on COG7 (Hsa)
